Organism: Gallus gallus
Source: Gene Ontology annotations
Aspect: molecular function
Evidence codes: IBA biological aspect of ancestor; IEA electronic annotation

Genes annotated directly (3):
- BICD1 (BICD cargo adaptor 1): enables, IBA; IEA
- BICD2 (BICD cargo adaptor 2): enables, IBA
- SNX5 (sorting nexin 5): enables, IBA; IEA

Genes annotated directly: enables, IEA (5):
- BICDL1 (BICD family like cargo adaptor 1)
- BBS4 (Bardet-Biedl syndrome 4)
- HOOK3 (hook microtubule tethering protein 3)
- HTT (huntingtin)
- RUFY4 (RUN and FYVE domain containing 4)

GO term: dynactin binding
Binding to a dynactin complex; a large protein complex that activates dynein-based motor activity.
Identifier: GO:0034452
Parent terms: is a cytoskeletal protein binding
